# polarity specification of dorsal/ventral axis

Organism: Danio rerio
Source: ZFIN single-gene phenotypes, by affected structure or process
Aspect: biological process

Any process resulting in the establishment of polarity along the dorsal/ventral axis.

Genes whose perturbation gives this phenotype (2):
- bmp4 (bone morphogenetic protein 4): (disrupted) WT + MO2-bmp4 ZDB-PUB-080306-31; (disrupted) WT + MO4-bmp4 ZDB-PUB-080306-31
- six2a (SIX homeobox 2a): (disrupted) WT + MO2-six2a ZDB-PUB-080306-31; (disrupted) WT + MO1-six2a ZDB-PUB-080306-31

Identifier: GO:0009951
Synonyms: polarity specification of dorsal-ventral axis; polarity specification of dorsoventral axis
Parent terms: is a specification of axis polarity; part of dorsal/ventral axis specification
